# 17363501-Table2

Organism: Homo sapiens
Source: Harmonizome dataset GeneSigDB Published Gene Signatures
Set type: PubMedID
Association: gene-PubMedID associations by PubMedID of publication reporting gene signature
Measurement: association by data aggregation

Genes (36):
- PTGER2 (prostaglandin E receptor 2)
- FGF2 (fibroblast growth factor 2)
- PDGFRB (platelet derived growth factor receptor beta)
- IGFBP7 (insulin like growth factor binding protein 7)
- PTPRN (protein tyrosine phosphatase receptor type N)
- PCIF1 (phosphorylated CTD interacting factor 1)
- IGFBP3 (insulin like growth factor binding protein 3)
- MAPKAPK2 (MAPK activated protein kinase 2)
- IGFBP1 (insulin like growth factor binding protein 1)
- IGF2R (insulin like growth factor 2 receptor)
- MAP2K2 (mitogen-activated protein kinase kinase 2)
- CDK2 (cyclin dependent kinase 2)
- PLAU (plasminogen activator, urokinase)
- MAPKAPK3 (MAPK activated protein kinase 3)
- LHFPL6 (LHFPL tetraspan subfamily member 6)
- MMP14 (matrix metallopeptidase 14)
- SPARC (secreted protein acidic and cysteine rich)
- VEGFA (vascular endothelial growth factor A)
- CLEC11A (C-type lectin domain containing 11A)
- VEGFC (vascular endothelial growth factor C)
- STAT1 (signal transducer and activator of transcription 1)
- FN1 (fibronectin 1)
- FGF13 (fibroblast growth factor 13)
- ARHGDIA (Rho GDP dissociation inhibitor alpha)
- PTN (pleiotrophin)
- HGF (hepatocyte growth factor)
- MMP2 (matrix metallopeptidase 2)
- PTPRR (protein tyrosine phosphatase receptor type R)
- CAVIN3 (caveolae associated protein 3)
- MCAM (melanoma cell adhesion molecule)
- PLAUR (plasminogen activator, urokinase receptor)
- PDGFRA (platelet derived growth factor receptor alpha)
- CCR1 (C-C motif chemokine receptor 1)
- MAFB (MAF bZIP transcription factor B)
- IFITM1 (interferon induced transmembrane protein 1)
- P3H3 (prolyl 3-hydroxylase 3)

Study: PMID:17363501
Link: http://genesigdb.org/genesigdb/signaturedetail.jsp?signatureId=17363501-Table2
